Organism: Homo sapiens
Source: LncTarD

Positively regulated targets (1):
- NEAT1 (nuclear paraspeckle assembly transcript 1): Hepatocellular carcinoma, transcriptional regulation, cell proliferation(+);cell invasion(+); PMID 31870774

Regulator (lncRNA or gene): BCLAF1 (BCL2 associated transcription factor 1)
